Organism: Caenorhabditis elegans
Source: WormEnrichr library GO Biological Process AutoRIF Predicted zscore
Set type: genes predicted for the term from their co-expression with genes already linked to it

Genes (200):
acy-1, aex-3, agr-1, apl-1, arl-3, asd-2, ast-1, atf-2, atgp-1, B0198.3, B0393.5, bam-2, bbs-1, bbs-2, bbs-8, bbs-9, bkip-1, bug-1, C02B10.3, C03A3.1, C05E11.3, C09F5.1, C11E4.6, C17G1.5, C29H12.6,
C32D5.7, C35E7.4, C44H9.7, C48B4.3, C56G2.4, cdh-9, ceh-20, ceh-22, ceh-31, ceh-34, ceh-48, ceh-6, cest-16, che-2, chts-1, clc-6, clc-8, cpna-5, cutl-24, cutl-26, cutl-28, cutl-3, daf-10, daf-19, ddr-2,
del-2, dep-1, dma-1, dsh-1, dyf-1, dyf-13, dyf-18, dyf-7, efn-2, egl-30, egl-46, eri-12, eva-1, exc-7, F07A5.4, F10E7.9, F10G8.8, F11D5.1, F13E9.11, F14B8.5, F20C5.6, F26E4.3, F28E10.1, F31C3.6, F33G12.6,
F38B6.6, F42C5.9, F45E1.1, F47G4.4, F53C3.3, F54E4.3, F57A8.1, fkb-7, fmi-1, fmil-1, frm-3, ftt-2, gogo-1, hbl-1, hlb-1, ifa-3, inx-1, inx-12, inx-5, jbts-14, jmjd-3.1, jnk-1, K09F5.6, kin-29, lad-2,
ldb-1, lim-4, lim-7, lin-11, lntl-1, lrch-1, ltd-1, madd-2, magu-2, magu-3, magu-4, mapk-15, marc-4, max-1, mig-10, miz-1, mks-3, mps-2, nab-1, ncam-1, ncx-3, nep-16, nhr-91, nlr-1, nphp-1,
nsy-4, osm-12, osm-5, plx-2, pros-1, ptp-1, ptp-3, ptr-5, R03H10.2, rga-2, rgs-1, rhgf-2, rig-1, rig-3, rig-5, rrc-1, rsf-1, sad-1, sdn-1, set-19, sfrp-1, shn-1, slo-1, snf-1, sol-1,
spc-1, stn-2, sup-12, sup-37, syd-1, syd-2, syd-9, syg-1, syg-2, T14B1.1, T19C4.1, T28D6.4, tag-278, tbc-7, tbx-2, toca-1, tsp-17, ttbk-7, ttx-1, ttyh-1, twf-2, ugt-50, unc-1, unc-115, unc-129,
unc-14, unc-24, unc-3, unc-30, unc-36, unc-6, unc-70, unc-73, unc-83, unc-86, vab-3, W03G11.4, W04A8.4, wrk-1, Y110A2AL.4, Y116A8C.3, Y64G10A.7, Y67D8C.9, Y73F8A.5, Y97E10AR.1, Y9C2UA.1, zag-1, zchc-1A, zig-8, ZK287.1

Gene list: regulation of sensory neuron axon guidance (GO:1905489)
